Autosomal dominant focal dystonia, DYT25 type ORPHA:329466
Homo sapiens, Enrichr library Orphanet Augmented 2021

Set type: genes associated with a disease
Resource: http://www.orphadata.org/

Genes (101):
- STOX2 (storkhead box 2)
- CDH22 (cadherin 22)
- SYN2 (synapsin II)
- UNC5D (unc-5 netrin receptor D)
- SLC35F1 (solute carrier family 35 member F1)
- PHF24 (PHD finger protein 24)
- RGMA (repulsive guidance molecule BMP co-receptor a)
- SCN3B (sodium voltage-gated channel beta subunit 3)
- JPH3 (junctophilin 3)
- ATP1A2 (ATPase Na+/K+ transporting subunit alpha 2)
- SRGAP3 (SLIT-ROBO Rho GTPase activating protein 3)
- GNAL (G protein subunit alpha L)
- LRRC3B (leucine rich repeat containing 3B)
- NEFL (neurofilament light chain)
- ZDHHC11B (zDHHC palmitoyltransferase 11B (putative))
- ASTN1 (astrotactin 1)
- CDKL5 (cyclin dependent kinase like 5)
- CADM2 (cell adhesion molecule 2)
- PTPN5 (protein tyrosine phosphatase non-receptor type 5)
- VSTM2B (V-set and transmembrane domain containing 2B)
- MARK1 (microtubule affinity regulating kinase 1)
- GABRB3 (gamma-aminobutyric acid type A receptor subunit beta3)
- CNTNAP3 (contactin associated protein family member 3)
- SYT2 (synaptotagmin 2)
- ATP1B2 (ATPase Na+/K+ transporting subunit beta 2)
- IGSF21 (immunoglobin superfamily member 21)
- KIAA0319 (KIAA0319)
- NELL2 (neural EGFL like 2)
- CNTN1 (contactin 1)
- ELMOD1 (ELMO domain containing 1)
- FRRS1L (ferric chelate reductase 1 like)
- GALNT8 (polypeptide N-acetylgalactosaminyltransferase 8)
- FZD3 (frizzled class receptor 3)
- KIF1B (kinesin family member 1B)
- NSG1 (neuronal vesicle trafficking associated 1)
- NRXN1 (neurexin 1)
- CNTNAP3B (contactin associated protein family member 3B)
- TPPP (tubulin polymerization promoting protein)
- WNK2 (WNK lysine deficient protein kinase 2)
- GALNT17 (polypeptide N-acetylgalactosaminyltransferase 17)
- WSCD2 (WSC domain sialate O sulfotransferase 2)
- ZNF204P (zinc finger protein 204, pseudogene)
- RALGPS1 (Ral GEF with PH domain and SH3 binding motif 1)
- LY6H (lymphocyte antigen 6 family member H)
- CHST6 (carbohydrate sulfotransferase 6)
- RIC3 (RIC3 acetylcholine receptor chaperone)
- CNTNAP2 (contactin associated protein 2)
- KCNA2 (potassium voltage-gated channel subfamily A member 2)
- DOC2B (double C2 domain beta)
- MAPK4 (mitogen-activated protein kinase 4)
- RBFOX3 (RNA binding fox-1 homolog 3)
- DDX25 (DEAD-box helicase 25)
- CLVS2 (clavesin 2)
- KCNB1 (potassium voltage-gated channel subfamily B member 1)
- WIPF3 (WAS/WASL interacting protein family member 3)
- PPM1L (protein phosphatase, Mg2+/Mn2+ dependent 1L)
- SOX2 (SRY-box transcription factor 2)
- CCKBR (cholecystokinin B receptor)
- DCLK1 (doublecortin like kinase 1)
- AJAP1 (adherens junctions associated protein 1)
- TMEM132C (transmembrane protein 132C)
- SHISA6 (shisa family member 6)
- DOCK3 (dedicator of cytokinesis 3)
- OTUD7A (OTU deubiquitinase 7A)
- SGSM1 (small G protein signaling modulator 1)
- GPM6B (glycoprotein M6B)
- SCN2B (sodium voltage-gated channel beta subunit 2)
- PTPRZ1 (protein tyrosine phosphatase receptor type Z1)
- AQP4 (aquaporin 4)
- ARHGEF4 (Rho guanine nucleotide exchange factor 4)
- PAK5 (p21 (RAC1) activated kinase 5)
- TTYH1 (tweety family member 1)
- CHL1 (cell adhesion molecule L1 like)
- PRODH (proline dehydrogenase 1)
- RAB3C (RAB3C, member RAS oncogene family)
- NKD1 (NKD inhibitor of Wnt signaling pathway 1)
- NCAN (neurocan)
- GRID2 (glutamate ionotropic receptor delta type subunit 2)
- INSYN1 (inhibitory synaptic factor 1)
- NTRK3 (neurotrophic receptor tyrosine kinase 3)
- FGFR2 (fibroblast growth factor receptor 2)
- SCN4B (sodium voltage-gated channel beta subunit 4)
- CACNA1B (calcium voltage-gated channel subunit alpha1 B)
- SMIM10L2A (small integral membrane protein 10 like 2A)
- CNTN2 (contactin 2)
- SH3GL2 (SH3 domain containing GRB2 like 2, endophilin A1)
- GRIN2B (glutamate ionotropic receptor NMDA type subunit 2B)
- AMER2 (APC membrane recruitment protein 2)
- PPP2R2B (protein phosphatase 2 regulatory subunit Bbeta)
- CACNB4 (calcium voltage-gated channel auxiliary subunit beta 4)
- ATCAY (ATCAY kinesin light chain interacting caytaxin)
- PRMT8 (protein arginine methyltransferase 8)
- PDZD4 (PDZ domain containing 4)
- ARK2C (arkadia (RNF111) C-terminal like ring finger ubiquitin ligase 2C)
- ADCY2 (adenylate cyclase 2)
- B3GAT1 (beta-1,3-glucuronyltransferase 1)
- ADCYAP1R1 (ADCYAP receptor type I)
- PAIP2B (poly(A) binding protein interacting protein 2B)
- SALL3 (spalt like transcription factor 3)
- PPP1R1A (protein phosphatase 1 regulatory inhibitor subunit 1A)
- SOX21 (SRY-box transcription factor 21)
